Organism: Rattus norvegicus
Source: Gene Ontology annotations
Aspect: biological process
Evidence codes: IDA direct assay; ISO sequence orthology

Genes annotated directly (2):
- Trib1 (tribbles pseudokinase 1): involved in, ISO
- Il5 (interleukin 5): involved in, IDA PMID:10529595; IDA PMID:10727846

GO term: positive regulation of eosinophil differentiation
Any process that activates or increases the frequency, rate or extent of eosinophil differentiation.
Identifier: GO:0045645
Synonyms: up regulation of eosinophil differentiation; up-regulation of eosinophil differentiation; upregulation of eosinophil differentiation
Parent terms: is a positive regulation of granulocyte differentiation; is a regulation of eosinophil differentiation
Regulates: positively regulates eosinophil differentiation
